Organism: Rattus norvegicus
Source: miEAA, miRBase Seed family mature

microRNAs (1):
- rno-miR-455-5p

microRNA set: AUGUGCC
